Gene list: ventricular myocardium
Species: Danio rerio
Database: FishEnrichr library Anatomy GeneRIF Predicted zscore
Set type: genes predicted for the term from their co-expression with genes already linked to it

Genes (44):
- actc2 (actin, alpha, cardiac muscle 2)
- alcama (activated leukocyte cell adhesion molecule a)
- amotl2a (angiomotin like 2a)
- angptl2b (angiopoietin like 2b)
- cav1 (caveolin 1)
- cdh2 (cadherin 2, type 1, N-cadherin (neuronal))
- cdh5 (cadherin 5)
- dtnba (dystrobrevin, beta a)
- ephb4a (eph receptor B4a)
- fbn3 (fibrillin 3)
- fgf3 (fibroblast growth factor 3)
- foxc1a (forkhead box C1a)
- foxc1b (forkhead box C1b)
- frem1b (Fras1 related extracellular matrix 1b)
- gata4 (GATA binding protein 4)
- gpib (glucose-6-phosphate isomerase b)
- heg1 (heart development protein with EGF like domains 1)
- hspb7 (heat shock protein family B (small) member 7)
- itga5 (integrin subunit alpha 5)
- kank2 (KN motif and ankyrin repeat domains 2)
- kcnh6a (potassium voltage-gated channel subfamily H member 6a)
- lama5 (laminin subunit alpha 5)
- lamb1a (laminin subunit beta 1a)
- mef2ca (myocyte enhancer factor 2ca)
- meis1b (Meis homeobox 1 b)
- mustn1b (musculoskeletal, embryonic nuclear protein 1b)
- myh10 (myosin, heavy chain 10, non-muscle)
- myh7 (myosin heavy chain 7)
- net1 (neuroepithelial cell transforming 1)
- notch1b (notch receptor 1b)
- nppa (natriuretic peptide A)
- nppb (natriuretic peptide B)
- popdc2 (popeye domain cAMP effector 2)
- rnf207b (ring finger protein 207b)
- rock2a (rho-associated, coiled-coil containing protein kinase 2a)
- smo (smoothened, frizzled class receptor)
- smtnl2 (smoothelin like 2)
- tgfb2 (transforming growth factor, beta 2)
- tgfb3 (transforming growth factor, beta 3)
- trpv4 (transient receptor potential cation channel, subfamily V, member 4)
- vgll4b (vestigial-like family member 4b)
- wnt5b (wingless-type MMTV integration site family, member 5b)
- yap1 (Yes1 associated transcriptional regulator)
- zeb1b (zinc finger E-box binding homeobox 1b)
